Cancer stem cell, Tongue, Tongue Squamous Cell Carcinoma
Homo sapiens, CellMarker 2.0

Papers: Prognostic implications of CD44, NANOG, OCT4, and BMI1 expression in tongue squamous cell carcinoma. Head & neck 2018 (PMID 29607565)
Tissue: Tongue
Condition: Tongue Squamous Cell Carcinoma

Marker genes (4):
- CD44 (CD44 molecule (IN blood group)): experiment (PMID 29607565)
- BMI1 (BMI1 proto-oncogene, polycomb ring finger): experiment (PMID 29607565)
- NANOG (Nanog homeobox): experiment (PMID 29607565)
- POU5F1 (POU class 5 homeobox 1): reported as OCT4; experiment (PMID 29607565)
